# POU5F1 (POU class 5 homeobox 1) (part 6 of 9)

Organism: Homo sapiens
Source: GTRD 20.06
Method: at least one ChIP-seq meta-cluster of the factor in the promoter, -1000 to +100 bp from the transcription start site

Bound genes, continued:
ENSG00000228536 SCAMP1-AS1 CDC45 CEBPB SLC25A2 ZNF512B ELOCP22 AP001437.1 RBM19 RNA5SP410 APOBEC3G LINC01671 RNY1 ENSG00000249881 GVINP1 ENSG00000278901 TTC9C ENSG00000234099 ACTRT2 MMP15 NUDT8 COX10 SDHAP1 ENSG00000275856 FAR2-AS1
DDX39A AC012368.1 GNPTAB EBLN3P AQR OLIG2 AC091730.1 ENSG00000259621 DDB2 INO80C ZNF329 ENSA NARS2 ST18 TTC39B MIR9-3HG PNMA2 ENSG00000226986 RNA5S6 SERINC5 C9orf72 MTG1 RBM5 ENSG00000232065 ENSG00000279093
HPSE2 LINC01275 SMIM14-DT AC004233.2 CD8B SOCS5 UNKL E2F6 VKORC1 RAD54L2 ENSG00000229785 MTND2P5 LOC124900421 ENSG00000262420 DCAF4 SLCO1A2 ZDHHC2 DCST2 AC012564.1 ABI3 IGSF8 HDHD3 GNA11 ENSG00000274150 YY1AP1
USP44 PTPRH PSMD7 POLK PSMC6 CD79B AC008764.6 ENSG00000270705 ECSIT CCNYL1 SLC44A2 RN7SL863P MIR567 RNU1-80P EOLA1-DT SLC6A11 PIGB RNF185 GNAI3 LNCTAM34A SNORA50D EMID1 METTL23 OLFM2 PGAM4P2
CDK16 ZNF236 HCCS-DT ENSG00000266520 MPP1 PIK3CB C11orf65 H2BC27P FPR1 SRARP CYRIB ASS1P1 AC011726.2 RNU6-815P NFIB AC010327.5 ENSG00000280186 MED15 AC008438.2 PRR18 GSN HMG20A RNU7-133P NEDD4 RN7SL76P
ARRDC3 ENSG00000229291 ARL2 BCL7C NTAN1 ENSG00000280220 PADI2 SP5 ALKBH2 ENSG00000264876 ENSG00000243730 MDGA1 NEK9 ANKRD6 BCAN IGFL4 SPOUT1 HEXIM2 AL035701.1 PGR AC092431.1 KIF14 ENSG00000259722 ENSG00000258536 H2BC4
ZNF841 OPTN RNA5SP211 SH3RF1 LOC101927572 ENSG00000272145 ENTPD8 OSCAR PSMB10 RPL26P31 SLC5A4-AS1 RPS15P2 ENTR1 ENSG00000280303 WDR6 TMEM258 LAPTM4A AC004083.1 TRIML2 BLOC1S5-TXNDC5 CATSPERD SMCR8 RAB19 HSP90AA1 TENT5B
AL022323.4 MAPT-IT1 TEX51 IL17RD ECI2 MIR17HG GTF2E1 ZMIZ2 AC027287.2 PEPD SDAD1 DUX4L26 AUH ATP1A2 CPSF6 FH AC025871.2 ATP6V1B1 MED8 AP001476.1 FREM1 WDR3 SNORD12C ENSG00000280132 ENSG00000214347
SH2D5 ZFAND5 HUWE1 PGPEP1L ENSG00000223401 RNU6-774P NIPA2 EPM2AIP1 APBB1IP ENSG00000280037 ATP5PO ZFAND2A-DT GLYATL1-AS1 ENSG00000255823 MYOCOS PRPF31 FBXL17 SNORD3H ENSG00000237072 ZNF606 MARCHF9 PKD1L2 PC CD320 IMPDH2
ENSG00000223993 DLG1 CXXC5 WHSC1L2P MATN2 OTUD7A AC245014.3 MIR181B2 ENSG00000260007 RPL7AP72 FGF2 TMEM263-DT MN1 CAPN5 MTCYBP33 RBFOX1 ENSG00000178882 DNAI7 RDX HECW2 LINC01235 LINC01194 ARPIN-AP3S2 AC068790.6 BRD3OS
AP001062.2 GHRLOS AL139130.1 TMEM120B SNHG1 ENSG00000250030 SACK1B C1QL4 ADAMTSL3 GPR85 AL020994.1 AC012360.2 SLC10A3 EEF2K MIR4311 ENSG00000213120 POP4 PCED1B CNTN6 BDKRB2 ZNF506 SLC71A3P TESC EGR3 F10
C6orf141 ENSG00000225914 ENSG00000200385 AC093424.1 SPOCK2 AC005746.3 GOLGA5 GALNT7 SVIP MRPL43 CLASRP COX14 ENSG00000261047 PUM3 TRHDE ENSG00000228835 AC008897.2 TELO2 ZNF518A CDK18 IL11RA TMEM129 GLI2 COQ3 CADPS
CUEDC1 ATP13A5 RPL7P45 MIR4290 TAFAZZIN HSPA1A ZNF780A DCLRE1B KIAA0232 ARMH4 MGST2 CRACDL ZMYND12 LLGL1 R3HCC1L C6orf118 SOX9-AS1 ENSG00000256717 HSF1 IFT52 ATXN2-AS PRLHR NFKB1 HNF4A-AS1 ENSG00000283367
KPNA6 ANKRD13C ENSG00000272556 TMEM190 TMOD3 CNNM4 LONP1 ENSG00000235095 CLDN23 NBPF26 CHST11 KAT8 HMOX1 AL049870.3 GABPB1 TGFBR1 AC007292.3 VASN PRSS54 MIR2113HG LINC02075 MIR302C ENSG00000272693 LOC392145 MGC16275
MMS22L PPP4R2 NFIA-AS2 MMP23B BPNT2 GJD4 LOC101928266 E2F2 MTHFD1 CIBAR1 ENSG00000259867 AL807752.3 ZNF525 NXPH2 RPS21-DT ENSG00000247735 RBM44 CYCSP23 ENSG00000235910 PRICKLE2 ENSG00000228201 JADE1 AC105935.1 LRRD1 BRWD3
LOC124905092 IL6 RAET1K UBE2FP3 DENND5A NCDN WDR54 PCSK6 NELFB LIF KCNIP3 WDR74 GFM2 TPT1P5 AL354707.1 TMEM138 ENSG00000279146 SNORD86 ATXN1L H2BC17 HLA-C CSTF3 VPS37C SUCLA2 ENSG00000252290
SPAG1 PHACTR1 SMAP2 PLEKHG5 CCDC12 BTBD18 KRT16P6 ATG5 ENSG00000243495 ENSG00000226853 FBXO44 NANOS1 MIR4262 ZNF575 OR7G2 AP3B2 TSPOAP1-AS1 CNOT7 ZNF852 ENSG00000236257 RNU6-89P KRTAP26-1 STPG1 HJV JARID2-AS1
CD248 EDAR LOC105376805 RBM15B TMT1B RPL7P11 GTF2IRD1 MIR1180 MUC1 NPAS4 RARB DLEU2 LDHC ZNF778-DT RNU6-647P AL023803.3 ARHGAP42 LOC105375523 LOC105369167 LINC02980 AC019211.1 CGNL1 AFAP1L2 AL357078.2 SLC17A3
SSR2 TAS2R2 SCARNA7 LCE1B TIAM2 CSRNP3 ENSG00000250602 DCXR-DT UFSP2 AC116036.2 MIR208A CWF19L1 AC100835.1 NUDT1 CEP164 PPP2R3C ATP1B3 SIGLEC15 LOC124904715 DGCR6L EMP1 HPX CKLF-CMTM1 ZNF630 FOXN3
ID4 PLK2 PWWP2B AC006116.9 NEK7 OR1E3 FRY TAF1A OXCT1 CATSPERG ENSG00000230665 RPS6KA5 AC108865.1 SPATA6L MIR3186 LINC01643 AC005837.4 AC015688.6 AC084018.2 ZNF138 ZNF37A ENSG00000218574 OCEL1 ENSG00000267532 RWDD3
TAOK1 CBX5 AL050327.1 PHKG1 AC131235.3 LOC107986178 ATF5 ENSG00000279605 SSBP1 TAP1 MARCHF8 IL23A TTC36-AS1 CARS2 PUM1 CXXC1 ENSG00000236936 ATP1B1 CHST4 ENSG00000270874 AC106895.1 TRIM39 ENSG00000253563 ZNF418 MTMR7
ZNF804B UCHL1 ATL3 KNOP1 LINC00174 NOX4 ENSG00000248452 SFRP2 LINC01748 AUP1 CYP2C8 ZNF738 CAMKV PTRH2 DHODH HNF1B ENSG00000271559 SH3BGRL3 ENSG00000271849 ENSG00000258689 PRPF19 WASHC2FP FKBP8 EOGT NEO1
CLPB TRIP11 ZNF496 CFAP65-AS1 SNAI2 PHAF1 AC011389.2 TBX5 AKR1D1 POLR2F ENSG00000271200 TRAF3IP2 GPC2 ENSG00000260249 TRMT10B CSTF2T OMA1 UNC5C LINC03052 AC007250.1 ENSG00000215464 RN7SKP1 DDI2 KBTBD11 TNK2
DDX27 BX323046.1 RPS10P27 CASC16 IRX2 MTMR3 RSPO4 ENSG00000236094 SPARCL1 ZBTB6 MT-TS1 CSMD3 PPP1R10 AC069148.1 AMZ1 ENSG00000248101 POU2AF1 RNA5SP240 CDKL2 ENSG00000253784 TMEM51 ENSG00000245330 VIP SMIM26 MTA2
ENSG00000236569 ENSG00000250913 MIR148A USP6 CPAMD8 LINC03210 PELO DUXAP1 FST DUSP16 NALT1 PITPNC1 AC080011.1 PJVK ECPAS MTND1P33 PEX6 ENSG00000279752 ESX1 MT-TE ENSG00000282834 CFAP300 ENSG00000171714 ENSG00000231933 AL160411.1
TEKT4 SORBS2-AS1 QSER1 ARMCX4 ARHGDIG LRRC4 ENSG00000264662 SLC4A5 TMEM14A USP6NL-AS1 ISG15 MEX3A PLP2 AC011374.1 ENSG00000255050 LINC02530 MAGI1 UBE2J2 H2BC18 GK5 EMX2 SNX22 G6PC3 AC021134.1 LOC105370645
ZNF816 TMIE RPS10 MUC4 ZNF252P TRIM58 ZFPL1 TBL1XR1 ENSG00000270504 ZNF467 SMOC1 RNA5SP70 RPL10 AC127459.1 TEKT2 RALYL GTPBP8 ENSG00000258728 ZNF268 DNER DNAH14 C1GALT1 SIRT7 H6PD SYCP2L
WDR26 LRRC75B PSEN1 ERMN PRH1 DUS4L ENSG00000270192 AGGF1 L1TD1 ENSG00000280309 TCF24 XYLB ENSG00000272865 KIAA1671 FBLL1 G2E3 ZNF671 ENSG00000260828 SKAP2 LINC00937 LRRC17 CCNB2 ENSG00000213091 ZNF668 TMEM87B
ENSG00000235361 LINC02032 SNAI1 THG1L HEY2 IL6ST C1QTNF5 YIPF7 KCTD3 TSPOAP1 MCHR2-AS1 SNORD12 COL22A1 ENSG00000251675 RNFT1-DT AC092925.1 PIAS2 PPIL3 NIBAN1 ZKSCAN5 AC108025.1 FKBP7 BZW2 ENSG00000229599 ENSG00000237863
ENSG00000258120 FAM157A ENSG00000280385 USP46-DT RUNX3 TMEM132D CEBPA-DT HAND2 ENSG00000269054 ENSG00000253383 ENSG00000251215 ESCO2 AC108448.1 ENSG00000229921 ENSG00000237945 ENSG00000273270 EIF4B PPM1N LIPC DDX19A-DT ZNF511-PRAP1 NICOL1 RBM24 UGT2B4 ENSG00000259664
XYLT2 TRAPPC3 MROH7-TTC4 LMNB1-DT RNU7-77P SLC75A1 AP003064.2 KCNIP2 SEPTIN7-DT MBTD1 DEPDC4 SPATS2L AP001107.5 USP3-AS1 ENSG00000280000 SEPTIN7P9 CDR2L ESCO1 RAPGEF2 AC008736.2 KIAA2012 ENSG00000279160 PLCXD3 VWA1 LRPPRC
AL162311.3 LDLRAD3 HNRNPH3 YAE1 DGLUCY ENSG00000263082 AL353052.2 RPAP2 SPATA22 SERPINA1 ENSG00000280302 CPLX3 SELENOT MICOS10 AC069366.2 GBF1 RBP1 PMEPA1 MIR4733HG RBMX ENSG00000255226 ACTA2-AS1 GRK3-AS1 MAL2 SOS1
STOX1 SF3B5 INTS7 MIR4453HG KCTD2 HELQ KRT18P3 METTL1 AC013565.3 TPX2 SNORD67 CKMT2-AS1 JMJD8 ENSG00000273596 GLYAT AC008507.2 ADGRA3 KCNH8 SLC41A3-AS1 OR1B1 CYP46A1 ENSG00000276958 ATP9B PLCXD1 ENSG00000196295
TRIM67 LRRC57 ENSG00000213177 NRCAM WDR48 SUGT1P4-STRA6LP KMT2D SPTB SUPT20HL1 GPC1 VIRMA SP2 CLEC4OP TMEM30A-DT ENSG00000114374 ZDHHC19 PSMD14-DT AP003071.4 ATF7IP2 ATP5PB SPRR2E ENSG00000279257 TMEM18 ENSG00000225078 TRMT1L
ENSG00000272057 LINC02223 CNTNAP2 NPW ZDHHC3 EML5 ENSG00000261882 STEAP2-AS1 EMSY PPP1R7 METTL15 ENSG00000254610 DPYSL2 RB1 PPP2R5CP RPP38-DT ENSG00000275201 RPL37P15 BOLA3-DT LINC01687 GSKIP CYBA CROCCP2 CTNNA1-AS1 RALGAPA1
OR52J1P OTUD1 VAMP8 PTPN12 DENND6A-DT ENSG00000257839 ENSG00000273062 AC010207.1 ENSG00000224063 RNA5SP479 SAMD12 ENSG00000244480 CSNK1G3 PRR36 ENSG00000261553 PDZD8 CTNND1 VPS53 ADIPOR2 ENSG00000171570 FDPSP8 TYW1B GTSF1L DYNC1H1 PPWD1
ANKRD11 FAM86FP MED17 KCNQ2 H2AJ RBMS3 AP000943.1 HP1BP3 LOC284788 LINC00620 MYMX PGLS-DT DPH1 AC083841.3 ZNF43 PCDHAC2 RPL18P11 RAB3GAP1 RN7SL397P C21orf91 CSF2RA HCG11 MOCS3 STMND1 LINC02175
SPDYA LINC00513 LINC00336 COQ6 PPIL6 TWF1 MZT2A MEP1B SEMA4C TUBA1B RMND5B PRDX3 CLASP1 GUSBP11 EXO1 ENSG00000258311 DELEC1 TGM3 ALDH3A1 AC083809.1 RTKN2 MIR574 AHCYL2 SERPINA12 NIFK
NEURL4 MTFR1L ADAM10 MAN1B1-DT AC005696.1 ENSG00000228318 OR2V1 AC027088.2 PFKP-DT LOC100288123 SLC67A1-AS TMEM179 NHSL1 TBC1D9 ZDBF2 HSPA12A RN7SL189P TAPBPL DHRS4L1 ARHGEF1 AGBL3 POTEH AL603840.1 LPAR4 NAV2-AS5
ENSG00000257830 IL19 TXNRD1 LINC01800 SFXN2 GRM6 ENSG00000262803 KLF15 BPIFA1 LKAAEAR1 OR5A2 ZC3H18 ZNF510 SFT2D3 NR2F6 REN BMS1P4-AGAP5 SLC6A3 AL590560.2 GPR50-AS1 CCDC97 PFKFB3 ERLIN2 SNORD124 LOC124904363
TPTEP1 AFP RNY1P10 ZNF557 ENPP3 PTK2B ENSG00000255966 KANK2 SENP3 ENSG00000267278 AL359238.1 BCL9L SHOC1 ENSG00000227907 OR10W1 MTNAP1 ENSG00000224078 AL391119.1 PPATP1 TMEM17 TNFRSF10B-AS1 ACOT8 GTF2I UBQLNL OTX2P2
ST3GAL5 ENSG00000248740 SPIN3 CELF2-AS2 SEC63P1 C16orf89 MIR301A EDN1 B4GALT4 ENSG00000266929 NEU2 ADGRA2 DDX11-AS1 ADCY1 ENSG00000250850 GSEC TPD52 RPL19P21 GPS1 TMPO-AS1 ENSG00000259929 RNU6-641P ENSG00000215483 ISG20 ENSG00000253688
ZSCAN10 POLR3E MC5R RPS4XP1 OSER1 CPSF2 AL359643.2 SPACA5 MARS2 ZNF276 ENSG00000249293 SCAND1 EHD4 MT-TR CRACR2B TTBK1 NKRF DGAT1 TRAM1L1 ZNF200 FGFR3 SLC12A2 CPEB2-DT AL049555.1 PRPF39-DT
TDRP LINC02931 WDFY3-AS2 CTSC FO704657.1 DPF2 FRMD3 AK9 GATD1 PSMA4 MT3 SMIM10 LOC100419977 CROCCP3 FRMD4A ERO1A AC002511.2 LINC00941 BPNT1 DNM3 ENSG00000145391 CDKN2D AFTPH RASD1 MT1M
CFAP251 IPCEF1 SH3BP4 ASS1 SAMD11 ABHD17B ADAM17 F2R ENSG00000255507 ADAM32 AC006238.1 ACOX1 AC005324.5 SVIL HMGB4 ECEL1 LOC100130357 TOMM20P2 AL117332.1 H3C5P RBBP6 PENK NDUFV2P1 CHCHD2 AC012366.1
DERL2 PLP1 BCCIP TPM2 MRPS5 HTR3D ZNF705A ENSG00000254791 RN7SL754P ENSG00000226886 GLG1 AC092941.2 TCAM1P LOC119746555 MAP1S RN7SL380P CHMP7 YIPF3 DIS3L GLUL R3HDM1 LOC100131785 LRRC9 ENSG00000233643 RNU6-1079P
A2M MRPL51 BRME1 PDCD10 LONRF1 AC011840.4 RHOQ-AS1 DPPA5 PF4V1 AC003070.1 LINC01728 CEP43 AGTRAP FAM32A NCKAP1 ENSG00000259630 KNL1 RNU6-67P PHF20L1 ENSG00000275656 ZSCAN31 VAMP7 ZNF282 AC053503.5 MRPS11
CNTN1 MYBL1 SNORA24B ACP5 RPL29 ARHGEF28P1 AC009133.2 B3GNT3 PSMD8 LOC105372988 CDX1 DDX43P3 CCDC81 AC005224.1 XRCC1 IKZF5 ZNF385B TMF1 ENSG00000233108 CER1 PRR35 MRPL33 AXL MRPS34 ENSG00000226394
EEF1A1P44 AACS PCGF2 ENSG00000257228 ENSG00000244676 PLEC FLOT2 ENSG00000279721 PLB1 UNC119 LNP1 COL13A1 HOXC4 ENSG00000216378 ENSG00000203761 MIR3667HG CMC2 SIN3A SLC4A4 NAPSB ABHD15 DPPA4 AC066612.2 ENSG00000259717 GSTM4
AC068675.1 ENSG00000260338 PALM2 ENSG00000270604 MIRLET7G TMBIM6 ZNF385C ARSB HABP4 WNT4 MEF2C-AS2 SLC25A12 RNY1P7 ENSG00000274855 ENSG00000237276 RNU6-786P ENSG00000214077 PCDH12 MIR584 ADORA2A-AS1 DNAJB8 TRCR1 NYAP1 D2HGDH CFAP77
CANT1 PIP4K2A ENSG00000231976 CRACR2A PPP3CB-AS1 ENSG00000248538 MTND2P21 ATP6V1G2-DDX39B ENSG00000260493 IL5RA AL121985.1 AASS PLEKHA3 ENSG00000255145 ENSG00000278292 ENSG00000275011 NUP210L AC009509.2 STATH ANGPTL5 SLCO3A1 CLOCK ENSG00000255513 RN7SKP226 MIR326
Z99755.2 ZNF561 ENSG00000264801 PNLDC1 EARS2 POLB AC006449.6 FAM76B DDX23 B3GNT9 SMYD3 CPT1B ENSG00000229017 SORD GLI4 DNPEP RNU6-21P KIAA0586 CCDC33 PALLD SMARCAD1 STOML1 SLC31A1 TPRXL RAB4A
VPS4B MTATP6P14 TMEM270 ABCB10 ENSG00000271474 E2F5 DSE RUFY3 ZFPM1 ARK2N IGLV3-19 HSPA7 CARF ENSG00000259353 DCP2 NAA15 RFX8 METTL2A SYT2 ENSG00000163602 PPP6R1 PRELID3B MRPL46 AP000821.1 HOXB8
VAMP4 SBF1 MRPS23 CHCHD10 PDHA1 MICA RPL6P3 STKLD1 RNA5SP18 POLR3A RN7SL120P MIR4684 Vault-3 RFX6 RPS29P26 CPSF3 TICRR CBX3P2 SLC35F6 DSTYK COPS9 SMIM1 PRR19 ENSG00000226949 CDRT15P3
LOC124900284 BCOR MAEA ATG4C TENT2 AC104012.1 PHB1 SNORD1B RNU1-8P PITPNB ENSG00000261582 AC012676.1 CNTNAP1 RAB27A AC021860.1 PIK3R4 TIMELESS OSBP CRTAP LPXN ENSG00000230290 PPP2R1B AL450344.3 CCNB2P1 PGRMC2
PPIAP76 ENSG00000232559 MRPL44 LOC391798 AL392089.1 SCLY TRAPPC12 KRT72 GRIN2A FAUP3 OSGIN2 MIR549A RPL26P25 CCP110 ENSG00000249650 ENSG00000256073 AC242426.3 RNU7-102P NAIP RGS11 ENSG00000227775 GRK6 TEP1 H2BC11 SLC25A17
TMCO4 USP45 AC023509.3 RNVU1-31 NPHP3-AS1 ENSG00000266891 ENSG00000218730 MIR4324 ENSG00000236349 OR7E47P RNU6-1136P MIR3924 ENSG00000279886 GUCD1 C10orf88B CYP4F22 NDUFS3 POLH AL078590.1 AL132857.1 MIR429 PPP3R1 MIR129-2 ENSG00000239659 SIRT2
ZNF629 ENSG00000264920 WBP11 CRYBG1 LOC124903372 GRIN1 ARFGAP1 A2M-AS1 LRRIQ1 PLPP1 DCP1B ZFP2 NARF ENSG00000226856 NUP210 NUDT5 MROH7 ASB2 IFT54 AP000959.1 SPATA32 RRP36 OGFOD2 AC079336.1 NR4A2
GALNT17 OSBPL10 ENSG00000249738 TRGV3 ENSG00000271128 MIR4801 ENSG00000213204 ENSG00000253653 LINC02154 RNF212 ENSG00000272677 PTK2 AP001972.4 ALDH1L2 ENSG00000276141 MAP3K19 DYNLT2 ATP5F1E PACSIN1 RNU6-452P AL357078.1 TCEA1 ENSG00000222397 KLHL2 FER
EIF4E1B ZNF70 RNU6-293P AC104123.1 AC092125.1 DUSP9 PSMG1 MIR4470 ATL1 RXFP3 RPL13AP19 RAF1 ENSG00000224467 MBTPS1 AC020911.1 GPR161 MTA3 LINC02358 ZNF805 FOXH1 IL12RB2 SNORD59A MBOAT2 ITGA3 AC012413.1
LINC01947 SLC27A4 FAM162B AC008731.1 ENOSF1 ENSG00000214465 FBXO2 TMEM170A RIC8B ENSG00000249976 PPCS GJD2 ENSG00000279229 MAP3K3 SLC35G2 EFNA4 AC022784.6 GIRGL ENSG00000215571 LOC100422641 EMC1-AS1 PPP1R12C ENSG00000235201 TMEM132B BRI3
RNF169 ENSG00000258674 VIRMA-DT MYO1E RNU6-173P TEN1-CDK3 MRPS33 LINC02226 CLIP3 C6orf89 RPP40 SIM2 ITGA4 ITGAD LARP4B AC102953.2 AC007527.1 ALG3P1 MBNL3 ZC3H12A WDR19 IL34 BMP3 RN7SL605P TOR1B
ENSG00000259734 MUC22 RNU6-25P SGCG GOT1L1 C19orf38 GLRB NUDT16-DT SNX32 MDP1 EFCAB3 SCHLAP1 TPD52L1 QTRT2 MIR4521 COPB2 SLC45A4 RTBDN-AS1 RNU6-1016P NDRG1 ACBD3 Z83818.2 NFKBIB SLC37A3 LINC03048
CAMKK1 ARMC1 ENSG00000243295 PTTG1IP ENSG00000230104 SLC30A4 AXIN2 RTTN SRSF2 RCE1 ENSG00000249026 C1orf105 MIR196A1 AL139384.2 CHD2 ENSG00000225039 MAN1A1 ENSG00000275645 PHACTR3 KLK13 UBQLN1 TBC1D22A-AS1 ENSG00000272195 ENSG00000225329 AL031663.3
SPRED2 UBP1 CDK17 HOXB-AS1 AC025171.4 ENSG00000254286 PDHX FHOD3 PIGZ SNUPN ENSG00000274817 LINC02048 AJUBA GCFC2 AC006116.6 CAMTA1 MMP9 GET1P1 AL359711.2 NR1D1 AADAT FAM240B ENSG00000181135 UBTFL9 SPESP1
ENSG00000271714 RNVU1-4 ENSG00000261147 CLEC1A ST20 BCRP2 ANKEF1 DPY19L1 ZNF785 USHBP1 PLAG1 JAML CD86 MIR3150BHG ENSG00000235232 DNAH7 RNF123 HOXB6 AC147651.3 PMVK PCDHB5 PRICKLE3 EI24 OGDH ZDHHC18
IMPG1 MYCBP AC007656.2 RN7SL798P ENSG00000230555 ING2-DT WNT3 AC100778.3 ENSG00000255790 MET ADGRF5 COX6B1 TLCD3A RNU6-287P TGFB1I1 WNT5A LINC01152 LINC01608 RSL1D1 PPP4R3A GPKOW ZDHHC16 CPXM1 SMTNL2 MOXD2P
CACUL1 PIGF SPATA1 ZNF25-DT RNU4-1 CDK14 FAABTP ZSCAN32 DSG2 CAD CENPF COL4A3 ENSG00000279845 TMEM235 AC009654.1 SLC39A11 CD27-AS1 ICMT-DT IDI1 CFAP58-DT CPSF4 RPL23AP18 ARID1A CFAP210 AC018761.2
ENSG00000188185 STXBP4 AC113391.2 KLHL33 ZNF687 RNVU1-15 UBE2J1 U7 MRPL24 PDHB ENSG00000259275 C10orf88 LOC105370947 LINC00612 TOR3A AC117394.2 DENND4A AC092807.3 RNU6-617P STK31 FANCB NMI ENSG00000225478 GABARAPL2 ENSG00000278934
WSB2 PLIN1 ENSG00000224505 ORAI2 UCMA SEPTIN7P13 SALRNA2 VN1R96P HEG1 LOC441887 RPL10P12 ENSG00000273297 ENO1P1 CENPC RSU1 VSTM2B-DT AMER2 TERB1 LINC01280 ENSG00000276805 SLCO4A1 CENPT ENSG00000229834 HSPD1 CDH22
SUPT5H MAFG TALDO1 ENSG00000235501 TRABD FZD10 P2RX4 ENSG00000215067 AP000944.1 NAP1L5P1 GPM6A AP000692.2 AC074327.1 ORMDL1 RIBC1 MRRFP1 SYNGR2 CASP5 UBAP1L POM121L2 PIAS1 FAT1 ENSG00000274409 SAP25 AC005332.4
CHST8 ENSG00000257415 CUL5 ENSG00000239559 COLCA1 ZNF667 ADGRB1 SH2D4A AC092675.1 RAG1 GNE PURB ENSG00000235785 ENSG00000225675 TBC1D2 AC026787.1 RPS25 DRAM1 CLEC11A DPP10-AS1 DNAH3 RNA5SP259 RPL32P3 AL138767.1 ENSG00000225850
LINC01566 CNOT3 AP002856.1 ENSG00000279453 TAB3 ENSG00000271618 HIPK2 BST1 MIR3119-2 FAM185A ENSG00000232756 MCFD2 ENSG00000225832 AXIN1 SLC16A7 RAPGEF1 GABRQ AC026202.2 LOC101928940 TCEAL3 GAL CHMP4B AL031666.3 TMEM38A RPS6KA4
PDE6D MIR1538 ZNF322 TLCD4-RWDD3 ERP29 NEURL3 TARBP1 LURAP1L LINC01861 RPL36A RASGEF1C RN7SL700P RECQL HELT SGK1 CTU1 ASB15-AS1 ENSG00000283224 IMPACT DUTP6 RPS21P5 USP13 ACTN1 KDM1A LINC02764
LINC01696 AL031667.3 STK17A CD3E FBXO42 SEPTIN2 CAMKK2 RNA5SP268 ZNF552 INPP4A AC005736.2 ENSG00000226905 AHCTF1 LRFN2 MIR3201 AMT CMC4 VWA5B1 MIR466 ENSG00000187695 NICN1 RNU7-10P ZNF669 ZNF236-DT ENSG00000228261
NHP2 ENSG00000280318 CCDC120 ENSG00000249316 LINC00102 SELENOW GAU1 SCO2 HOXB-AS3 ADAR ENSG00000261353 AL353771.1 APOOL SCAMP1 UBE2K SH3GL1 SETDB1 SIX4 MIR4300HG PTPRCAP LOC101928499 BX284668.6 LINC02576 DEFB109D MBNL1
CWC27 GNAI1 SMC4P1 ENSG00000178130 AC018680.1 DPP3 XAB2 ENSG00000262302 AL139120.1 LOC105371899 MIR4669 ZNF614 VSNL1 ENSG00000254798 C6orf136 SALL1 AC004895.1 GPM6A-AS1 MCTS1 ENSG00000277397 IL12B AC015726.2 INHA SNORD61 MYG1
RPP21 MRPS2 SLC35F2 ANKS6 NDUFV1-DT RPS2P6 PFKFB3-AS1 PAGR1 TRDV2 AKAP6 IGFBP5 ENSG00000275130 TRAF6 ING3 RNU6-577P ARSK RNU6-1226P ENSG00000267422 PAF1 PDE9A ANKLE1 LOC107986453 RNU6-276P REEP1 CCR7
SPEN RAB1B LINC00690 A2ML1 AC020910.5 TMEM268 SLC27A1 CUTA TEX41 AC093702.1 LINC02180 DIXDC1 FAM178B ENSG00000279173 MT-TM AL391869.1 TGIF2 PLEKHM1P1 KATNA1 POGK RRP7BP NR2F2 RTN2 AC016822.1 ENSG00000256280
CCDC112 STYXL1 AC026688.2 CHMP5 ENSG00000259522 OGT SAC3D1 MTCL2 HBG1 HEXD PAICS ILF3 ZNRF3 ARHGEF10 HEATR6 KCNQ5 AC008033.3 EID3 GTPBP3 UBA7 PARP11-AS1 ENSG00000227177 SH2B2 DCBLD2 TCF3
IL13 ENSG00000272772 ENSG00000257520 ELFN1 ENSG00000259655 DNAAF1 AC073912.2 GREB1 ENSG00000231466 TRIM11 API5 MSN ENSG00000238123 PRCD KLHDC7A CENPU AFF3 PLEKHG1 PRKY ENSG00000258256 DENND2B PSMA3-AS1 ENSG00000283602 LINC01069 ENSG00000254584
UQCR10 SNU13 RNF7 ENSG00000248539 KLHL6 ENSG00000254396 HADHB IGSF9 ITGA9 LINC01484 EOMES EMC1 RN7SKP92 ENSG00000249519 TSC22D1-AS1 ZMYM2 MIR3180-4 NLRC4 INPP5K SPDYC MACF1 LOC101927188 MIR4681 GID8 NSMCE1-DT
MRPL39 CAPZA2 KCNQ1OT1 NLRP12 FABP7 CKAP2 TRBV30 STX16 BEST3 TTC32 WSCD2 SEPTIN4 ENSG00000206120 ENSG00000230021 AL445222.1 MIR182 ENSG00000280420 GPC1-AS1 ENSG00000186493 PFN4 AC090125.1 EVX1-AS PRRG4 PRKACA UBFD1
ENSG00000224886 ENSG00000279297 RNF152 ENSG00000235042 CYP19A1 ENSG00000255057 CDKL5 RGL2 KIF9 LSS USP2-AS1 KCNT1 PLSCR3 POLE4 ZNF875 TFAP4 RAB33A ZFP62 ORC2 CMYA5 RAB3IL1 EVA1C PDE8A HYOU1 SLC37A2
ENSG00000260526 CYTH3 ANXA2 PTPN9 AC109464.1 SST OASL2P NOLC1 STAM-DT MIR1251 IFT140 ENSG00000216906 AC005144.1 LOC100421842 TASOR PCYOX1L CTBP2 ENSG00000259725 ENSG00000164616 GAL3ST3 ENSG00000230618 BSG AL392083.1 BAZ1A-AS1 CGN
TEKT3 PKN1 MIR3928 DUSP1 NGFR CNGA2 RPAP1 ENSG00000270342 LOC102724479 SPMIP8 ENSG00000258446 RPL22 CYB561A3 CCT6A TENM4-AS1 ENSG00000280223 ASCC3 AL161729.1 AC091965.1 ZFP28-DT RNU1-38P THRB GPBP1L1 CENPN ELK3
NDUFB7 SLX9 BIN1 EFCAB5 BTBD17 RANBP3-DT DHCR24 ENSG00000227491 RELT HIKESHI AC096711.1 RNA5SP353 MIR4446 AC105137.2 PKD1P6 CUL2 ENSG00000258924 HADHA CYB5R4 CFL1P1 METTL27 EXOSC10 AC018648.1 PRKCD GLRA1
PTGER2 ENSG00000251032 FGF18 FBXL5 ENSG00000270634 RPL23 MEIS2 ENSG00000213400 ZNF761 HTRA1 H3P17 ENSG00000279444 MTX3 ENSG00000255254 NSA2 SON ASH2L SNX25 TMEM45B TRIP13 EFNB2 SLC22A3 AC009975.2 CFAP276 KRABD1
CC2D1A ECEL1P2 RCBTB2 MEOX2 NXT2 ENSG00000231564 ENSG00000196826 MARF1 ENSG00000105793 PRKCZ AC242426.2 GAS1 HMGN2 LOC124900414 SLC41A3 THSD1 ABCC5 MIR489 CITED2 CHST3 ZBTB26 MFGE8 ENSG00000234233 AC096543.2 RAB6B
AC234772.2 ORC3 GDI2 RNU7-74P ENSG00000234207 AC087362.2 RPS2P23 CPNE8 CS RNA5SP492 ZW10 RNU6-315P MYO10 TRIM56 ENSG00000251535 PPP2R1A ENSG00000273796 SLC22A16 TNFRSF19 CXCL16 INPPL1 GLS2 AC022188.1 ARHGEF10L ENSG00000279601
AP003900.1 AC010525.1 LHX8 POFUT1 ECE1-AS1 CHM ZNF287 LETM2 MTHFSD TGFB3 SPTBN1 SEPTIN7P11 MTND4P24 LLGL2 AC211433.2 AC022146.2 INA ABT1 MIR668 ENSG00000267321 RN7SL246P HSPE1P24 CYP1A1 ENSG00000237118 NEFL
ENSG00000231599 ENSG00000279269 HILPDA BBIP1 AL161937.1 TOR4A SDHD ENSG00000228015 GALNT11 PITX1-AS1 CHRM3 SUCLG1 MIR4285 SLC25A22 AC004494.1 ZBTB42 ENSG00000249942 AC074044.1 FAM184B ENSG00000212789 PDE7A FAM220A STT3A SNX11 KYAT3
CEP20 ADAMTS17 ENSG00000234773 TMEM94 CCDC146 SNHG21 COPB2-DT ZNF12 LOC102724434 NKX2-1 APC2 MIR126 CYCSP5 PLCL1 GLMN USP38 ENSG00000196951 TES NEUROD6 ENSG00000257137 PPM1K-DT MTCL3 ENSG00000267179 CLN8-AS1 AP5B1
MIR670 GIPR NADSYN1 ENSG00000235182 ENSG00000258077 ENSG00000258539 IFIT2 RNA5SP194 ENSG00000250560 TSPAN1 CDH11 DCC ENSG00000264345 INVS ENSG00000141979 RPS12P9 ENSG00000275559 FKTN SNORA75 LYPD3 ENSG00000271040 AP001157.1 ENSG00000279879 ENSG00000249226 MIR559
GPR143 PIGL PLK5 SH3YL1 CHGA PDE5A ENSG00000234962 WDR18 F2RL1 ENSG00000280675 ENSG00000249780 RNU6-228P PCBP4 LRP4-AS1 ENSG00000238040 GPATCH11 ENSG00000226520 AP2A1 AL590440.1 PNO1 LINC01499 SLFN12 YEATS4 MAP3K10 ENSG00000253178
ENSG00000245904 SPACA1 GFER MIR4418 LTBP2 MIR6781 KCNA5 LINC01607 ACTP1 VPS33A SEC24A KRT8P14 SMYD5 ENSG00000230658 EFR3A PNMT AC024451.4 ENSG00000240875 ZKSCAN8 ISOC1 RAD54B AC135178.4 CCDC117 FGF11 CDCA7
PDCL RNU6-1304P LINC01572 AC068580.1 ENSG00000204352 TMEM106A LAMTOR5 KEL PTX3 IL32 RRN3 RPL13 KCNC4-DT TEDC2 AC231533.1 ENSG00000232407 ENSG00000259136 TLN2 DNAH5 AC003092.1 PRSS16 MIR3124 AC105105.3 NRIP3 ENSG00000277981
ZNF337 OR13K1P ESF1 LIPT2-AS1 GFOD1 SGMS1 DHX29 C1R CEP89 NIFKP2 SLITRK3 CDH18 CARD16 WDR36 LINC01849 UBR4 RN7SKP21 KHNYN ENSG00000269403 MED20 RGS6 MIF4GD MAP4K1-AS1 ITGB2 ENSG00000251334
ENSG00000237279 IFT27 CKMT2 SNX15 ENSG00000250247 CDK10 ENSG00000282742 B3GNT7 MRPL35P2 SPATA3-AS1 AIMP1 ENTPD7 CARNS1 CFAP95 PRSS53 INTU GAPDHP22 GTPBP6 LOC124900424 LEMD1-DT RAB15 HNRNPAB SLC12A5 MECR B4GALT7
ENSG00000233673 RAB25 RN7SKP216 FBLIM1 SYNRG ANKRD20A11P LRRC37A3 AL359915.1 GFUS BDH1 CHID1 LOC124907890 ENSG00000216621 COL28A1 LOC101929408 CACTIN RACGAP1 SHCBP1L NPR2 RHOXF1P2 SMARCA1 RN7SL32P HIF3A ENSG00000225880 EIF2S2
IQGAP2 STRADB JADE3 SDF2 LRRC8D TMPOP2 ENSG00000282718 TBC1D32 IDO2 EYA4 MPPED2 NUF2 NXN NR1D2 ENSG00000205622 ZNF853 GPR107 ZMAT1 ENSG00000232896 TIFA ENSG00000229106 RBMS1 SEZ6 BRF2 ZNF140
PFN1 FBXO43 HSPD1P12 TAF4B BUD13 CRYBA4 ENOPH1 MIR3157 ENSG00000106540 CACFD1 TOM1 AL157392.5 RPL36AP34 ENSG00000277653 RPLP0P4 POLA1 PEG10 SKA3 SPACA9 TLX2 DUSP5 ENSG00000270440 ADSS2 AC126177.3 RHOT2
ENSG00000282827 BBS2 ENSG00000271495 RBP4 CEP55 PCBP1-AS1 AF111167.1 AC005753.1 ENSG00000273189 SFRP5 TST GOLT1B MMACHC ENSG00000214826 SMIM43 ZNF214 BCAS3 AC087752.3 ENSG00000223612 TOLLIP-DT CBX7 ENSG00000213018 ENSG00000230756 MTND5P5 ALDH9A1
AC063919.1 DNHD1 ENSG00000255182 RNU5A-1 MYO9B DBN1 AP000894.3 CRYZL2P DCLRE1A KRT20 FAM131C FKRP CDC20-DT SPAG4 CDS2 ENSG00000260156 LINC01116 MIR548AP ODAD1 ENSG00000225407 AL121578.3 ENKD1 ABHD3 TEX14 PDE7B-AS1
ENSG00000213645 CEP164P1 NKAPP1 HIF1AN CDYL-AS1 COX20 SLAIN1 TRAF3IP2-AS1 SH3BP1 SLC18B1 VCPKMT NDUFB6 H2AC25 LOC102723413 AC093503.1 FLJ38576 COL18A1 RNF4 NUP214 KLHL28 FKBP5 CPNE5 ENSG00000279230 CA14 AC004253.1
AC010280.1 FARS2-AS2 GRB14 ENSG00000283321 C2orf76 CLDN14 AP2S1 RNU4ATAC16P NUP62CL AC005034.2 RN7SL497P ENSG00000250130 MIR6086 DELE1 SAP30BP HSPE1 ZBED8 ENSG00000261202 AGAP2-AS1 COA6 MIR3936 TPGS1 FBXO24 ZNF74 RAI14
ZNF740 KILH NIPAL1 GAS6-DT LSM14A SPECC1L ENSG00000226054 TBC1D17 TENT4B USP21 AC007834.1 ENSG00000222460 LTO1 ZBTB2 OGFR AC078962.1 KCNA3 BUD23 TARS3 CDKL1 GPD1 HOXC6 LOC105374524 FHL3 JAM3
BARX1 GLYCTK POC5 LINC02739 QTMAN ENSG00000282946 AL645924.1 SLC34A3 BHLHE23 AC093833.1 HMSD CCT7 MRPS31P1 ZNF296 VPS26B ENSG00000253623 JRKL MRPS30 HACD3 BICD1 ENSG00000230879 TCP1P2 SNORA70 ATF3 ITCH
RUVBL1 DEPDC1B AC022784.2 ENSG00000249423 NPHP3 MAFTRR FAAP24 GABRR2 AC090791.1 SMG6 RILP TAB1 AL451164.1 ENSG00000218180 ENSG00000279992 ACAP3 MIR4312 GGACT FXYD6 ENSG00000249673 SYNGR4 PLS3 SRD5A2 MYT1 CORO7-PAM16
AC110288.1 PHF3 ENSG00000227540 ENSG00000258653 VPS13A TNS1 ENSG00000253013 OLFML2A ENSG00000270607 LAMC2 VASH2 AC005920.1 TTC34 MAP4K2 POGLUT1 FBXO28 LINC01431 RPS12P20 AC002310.4 FSTL4 ENSG00000254086 FAM117A APBB1 LONP2 CSKMT
ENSG00000258965 SLC22A17 GTPBP1 ENSG00000259115 SLC6A12-AS1 AC084030.1 AC005381.1 ENSG00000261424 MINDY4B LINC02719 FRG1 DNALI1 NECAB2 CLDN12 C22orf39 ESPN FERMT3 LRCH3 MSL3 ENSG00000238042 NR3C1 U2SURP ENSG00000241621 HIGD2A C2orf68
FBXO21 ENSG00000213981 DNAJC27 ERGIC3 CCN2 DGUOK-AS1 MIR548H2 RAB32 ZFP1 RNU6-1276P AC122688.2 PPARG COL6A2 CRTAM SLC28A2-AS1 WWP1 RPS26P9 ENSG00000219757 RBM17 SMIM23 RN7SL369P ENSG00000228293 ARHGEF6 AC027763.2 ARHGAP26
ALG1L9P AHNAK TBATA EDEM1 TMEM132E-DT AC004233.3 NDUFV2-AS1 ENSG00000271335 PGD C10orf95-AS1 PPM1D RAD21-AS1 STXBP5-AS1 RNFT1 KIAA0930 FGD2 LOC101929538 AC093725.1 LATS2 ZNF594-DT HCG9 IGFBP7 WDR47 SPATS2 CTTN
MT1X ZNF511 CDK6 EIF3D ENSG00000229155 RPL37P25 LINC02571 ENSG00000234509 H2BC3 DEUP1 GLI1 HSPA8P13 STK36 MIR4695 AL691426.1 ENSG00000229590 TMEM216 AC005332.1 MCAM DGUOK AL133457.1 MRRF RTN3 ARHGEF28 ENSG00000229539
